Structure: Z4.ap
Species: Caenorhabditis elegans
Database: Alliance of Genome Resources curated wild-type expression
Description: post-embryonic cell of pedigree Z4.ap
Identifier: WBbt:0007756
Parent terms: is a post-embryonic cell

Genes expressed here (2):
- hlh-2 (Helix-loop-helix protein hlh-2): (Nematoda Life Stage, immunohistochemistry) PMID:15282161
- sdz-12 (Zinc finger protein sdz-12): (Nematoda Life Stage, in situ reporter) PMID:20026024
